CRX human tf ARCHS4 coexpression
Homo sapiens, Enrichr library ARCHS4 TFs Coexp

Set type: genes whose expression correlates most with the named gene across public RNA-seq samples
Resource: http://amp.pharm.mssm.edu/archs4

Genes (299):
ABCA4 ABCB9 ABCG4 AC012454.4 AC016712.1 AC073065.3 AC083899.1 AC110926.4 AC156455.2 ACKR2 ADAMTS4 ADAMTSL3 ADGRD2 AFMID AIPL1 AL023806.1 AL049794.1 AL353898.1 AL354828.2 ALG14 AMD1P4 ANO2 AP006285.1 AP006285.2 AP4S1
ARR3 ASB18 ASB3 ATP1A4 ATXN3 BNIP3P28 C1orf167 C2orf81 C2orf92 C4orf36 CA5A CABP4 CABP5 CACNA1F CATSPER2 CATSPERG CCDC122 CCNB3P1 CDHR1 CDKL5 CEP112 CEP43 CFAP69 CFAP74 CFAP92
CFAP97D1 CHRNA7 CHST12 CMB9-22P13.1 CNGA1 CNGB1 CNKSR3 CNR2 COA8 CPLX4 CTC-281F24.3 CTD-2521M24.4 CYP3A43 CYSLTR1 DISP2 DMAC2L DNAL1 DRD4 EFCAB11 EFCAB12 EML6 EPB41L4A ESRRB F2RL3 FAM124A
FAM221A FAM228B FBXL18 FER1L5 FOXL2NB FRMPD1 FTO GABPB2 GALR1 GEMIN6 GNAT1 GNB3 GNGT1 GNRHR2 GRK1 GRK4 GSG1 GSTO2 GTF2IP7 GTF2IRD2 GUCA1A GUCA1B GUCA1C GUCY2D GYG2P1
HAP1 HCAR1 HCN1 HELB HERC2P5 HERC2P8 HINFP HNRNPA1P54 HTN3 HYKK HYPK IGHVII-30-43 IMPG1 IMPG2 INO80C IZUMO1 IZUMO2 KB-1980E6.2 KCNB1 KCNE4 KCNG4 KCNJ14 KCNJ5 KCNV2 KIF6
KIR3DX1 KRT42P LINC02210 LINC02898 LRIT2 LRRC36 LRRC74B LRTM1 LYPD5 LYRM4 MAK MANSC1 MARCKSL1P2 MARVELD3 MAS1 MCF2L2 METTL2B MGAT4C MOGAT3 MORN3 MPLKIP MPP4 MTO1 MYLK3 MYO15A
MYO3B NPAP1 NPFFR1 NR2E3 NRL NUGGC OLA1P2 OLA1P3 OR7D2 P2RX5-TAX1BP3 PAAF1 PCARE PCBD2 PCDHA4 PCDHA9 PCDHB1 PCDHGA6 PDC PDCD6IPP2 PDE11A PDE4C PDE6A PDE6B PDE6G PDE6H
PGBD4 PKD1L2 PLA2G4C PLEKHD1 PPP5D1P PRPH2 PRR19 PRSS27 RAX2 RBP3 RCVRN RDH12 RDH8 RGR RHO RILPL1 RIMS2 RLBP1 RNFT2 ROM1 RP1 RP1-296G17.3 RP1-34L19.1 RP11-111M22.2 RP11-153M7.3
RP11-154D6.2 RP11-15G8.1 RP11-229P13.2 RP11-231P20.2 RP11-270M14.1 RP11-307A17.2 RP11-354K4.1 RP11-455G16.1 RP11-484L7.1 RP11-515E23.1 RP11-551L14.4 RP11-586D19.1 RP11-617J18.1 RP11-74M13.4 RP1L1 RP5-1000K24.2 RPGRIP1 RPS6KA5 RPS6P20 RS1 RSKR RTBDN SAMD7 SCLY SH2D3A
SHISA9 SHOX SLC14A2 SLC24A1 SLC25A45 SLC27A5 SLC35E3 SLC4A5 SLC9A4 SLFN12L SPATA17 SPC25 SPIRE2 STPG1 SUZ12P1 TLCD2 TLCD3B TMEM105 TMEM116 TMEM145 TMEM182 TMEM192 TMEM212 TMEM213 TMEM266
TMEM68 TOGARAM2 TPTE2P2 TRIM72 TRIM73 TSLIG3C TSPAN10 TULP1 UBXN2A UQCRHL USH2A USHBP1 VSX2 WDPCP WFDC1 WTIP XKR9 XPNPEP3 YIPF4 YWHAQP5 ZBTB3 ZBTB8A ZBTB8B ZC3H8 ZDHHC15
ZNF26 ZNF273 ZNF283 ZNF320 ZNF333 ZNF347 ZNF382 ZNF506 ZNF527 ZNF556 ZNF665 ZNF674 ZNF688 ZNF70 ZNF713 ZNF716 ZNF793 ZNF8 ZNF829 ZNF835 ZNF891 ZNF969P ZNF99 ZSWIM1
